Gene list: thin external granule cell layer
Species: Mus musculus (genes given as human orthologs)
Database: Harmonizome dataset MPO Gene-Phenotype Associations
Description: reduced thickness of the transient layer of the cerebellar cortex present during development which is composed of dividing and migrating granule cells (Mammalian Phenotype Ontology, MP_0000873)
Link: http://www.informatics.jax.org/searches/Phat.cgi?id=MP:0000873
Set type: phenotype
Association: gene-phenotype associations from phenotyping studies of knockout mice
Measurement: association by various assays depending on phenotype

Genes (11):
EN2, GPR37L1, RPL27A, ACP2, CXCR4, LMNB2, GRID2, INPP4A, CCND2, GLI2, CXCL12
